Organism: Rattus norvegicus
Source: miEAA, miRBase Cluster precursor

microRNAs (2):
rno-mir-9a-2 rno-mir-9b-2

microRNA set: chr2 11884658 11884757
